Organism: Homo sapiens
Source: DisGeNET, all sources
Class: Disease or Syndrome

Score 0.3 or more (14):
NEK1, DYNC2H1, IFT54, IFT172, TTC21B, IFT140, KIAA0586, IFT52, DYNC2LI1, DYNC2I1, WDR35, DYNC2I2, CEP120, DYNLT2B

Score 0.1 to 0.3 (6):
- CRMP1 (collapsin response mediator protein 1)
- EVC (EvC ciliary complex subunit 1)
- IFT80 (intraflagellar transport 80)
- FUZ (fuzzy planar cell polarity protein)
- EVC2 (EvC ciliary complex subunit 2)
- TTC21B-AS1 (TTC21B antisense RNA 1)

Disease: Majewski Syndrome
UMLS: C0024507
